L-glutamate biosynthetic process
Candida dubliniensis CD36, Gene Ontology annotations

The chemical reactions and pathways resulting in the formation of L-glutamate, the L enantiomer anion of 2-aminopentanedioic acid.

Identifier: GO:0097054
Synonyms: L-glutamate anabolism; L-glutamate biosynthesis; L-glutamate formation; L-glutamate synthesis
Parent terms: is a glutamate metabolic process; is a glutamate family amino acid biosynthetic process; is a dicarboxylic acid biosynthetic process
Aspect: biological process
Evidence codes: IEA electronic annotation

Genes annotated directly (1):
- GLT1 (glutamate synthase (NADH)): acts upstream of or within, IEA
